Organism: Homo sapiens
Source: Harmonizome dataset Allen Brain Atlas Prenatal Human Brain Tissue Gene Expression Profiles
Set type: tissue
Association: gene-tissue associations by differential expression of gene across tissues
Measurement: gene expression by microarray

High expression (595):
BIN3-IT1 TNFSF14 IL17A KIAA0087 GAS7 YPEL3 ACTN2 MRTFA EXD3 PLXNA4 TRAF5 SPPL3 ACTN3 SEMA4C PRKRIP1 BCL2 CHST15 PI4KA LINC01011 TMEM102 CYTIP MAP7D1 TMC2 TRPC7 BRD4
XAGE2 KCND1 RTEL1 TUBGCP6 ANKLE2 PBX4 LRFN2 OTOA HEATR1 FJX1 ARHGAP15 IL12RB2 LOC100129616 LOC642943 UBTF FAM241A SNHG17 MOB2 SLC39A4 CPVL MVB12B COG5 SYBU IER5L ADCK5
TEX264 LGALS8 TMEM259 PPIEL TEPSIN NEO1 DNM3 LRFN4 BLVRA CLASP1 QSOX1 ARHGAP23 RNF32-DT ZPBP2 AGAP11 ANKH RASSF1 RIMS4 OSBPL5 GPRIN1 MBLAC1 GMIP PER1 PRPS2 BRPF1
LRRC2 DOK5 BRF1 ZGPAT UVRAG SPATA19 EP300 SHANK2 PTPRK OSBPL2 IGFBP2 PWP2 KHK METTL16 F8A1 RASGEF1C GPATCH3 USP2 RND1 PIP4K2A CHMP6 TRAPPC12 TLE3 AKAP13 JAG2
PPIL2 GLYR1 TBC1D26 SPATA31E1 ESS2 KCTD7 CBS TSPO RNF19B SLC35G4 CHN2 ERICH1 LRRC47 COX7B2 HTRA2 AFMID ATF4 BCAP29 FABP7 C11orf96 STRIP1 TMEM184A ELP3 PELO NPR2
AKR1E2 MAPKBP1 MPP3 DOHH NOL7 CIRBP-AS1 SERHL EIF4ENIF1 MTMR9LP BACH2 LRRC66 SRGAP1 OSBPL6 LINC01061 SIRT7 ZNF589 SERBP1 GRK5 TRAF2 PMM1 CD1D TMEM240 AGPAT4 CAND2 INPP5K
RNF166 ZNF365 TRIM65 INKA1 IRAK1 LRWD1 SLC2A14 SERPINI1 CYB5R5 MRNIP EFTUD2 LOC100129321 RAF1 DLG3 DNAJC14 CACTIN TBC1D10A LOC402644 ADAMTSL3 TOP6BL MATCAP2 FERMT2 HIVEP2 EIF2AK1 TMEM86A
RPL13AP17 RSKR FLRT2 RAPGEF2 ACVR1C FHIP1B CDIP1 JMJD1C-AS1 PCED1B MIA3 KLF11 RPAP1 TRAF4 ZNF335 SQSTM1 GUCY2C ARMH4 LATS1 RBFOX3 TSKU CORO7 RBM24 MPZL1 SRGAP2 RHOV
MRPL49 BCL6 UBE3B CDC42SE1 TRIM31 PDAP1 LOC728327 SNX9 GET4 NBPF4 VPS16 PINX1 LGSN ZNF497 RNF112 REXO4 KIAA0513 LOC643923 AGAP4 LOC100130507 ITPA NOVA2 CHSY1 LPL BSN
ZDHHC11 LRFN3 SNAPC4 FOXK1 SAV1 SLX9P1 SSU72P1 MYLIP ATG4B KIAA2013 SLC27A3 CHERP EVI5L ARHGEF3 KAZN UBALD1 SLIT1 ANKRD37 INO80 MOSMO TYRO3 NFIC DNM1P46 CDK19 VPS28
NUB1 QTMAN TNFAIP2 TEC CNTNAP3 POU6F1 NELFB MSL3 SLC26A4-AS1 GRB2 SLC30A2 TARS2 CSMD2 TBC1D8 PAOX EPHB6 VPS18 TMEM50A GBF1 LOC645937 LOXL3 ABCF1 FAM171A1 ABCF2 MARS2
PRCC HEXIM2 ZNF532 PTPRD PTPN2 KLHL8 LAYN NRBF2 RASL11B PRG3 FAHD1 COQ8A BRME1 C3orf80 SLN SETD1B CUL9 PTP4A1 TRIM67 EIF1AD PIAS4 RUSC2 TEKT2 RPRM WNT5B
CAP2 JMJD7 KAT5 KLHL32 MRPL43 PVR RNF113A AGO4 PNKP CTPS2 TRMT1 BBC3 PLEKHG5 MMAA DTX3 MED15 ISLR2 RNF40 LRSAM1 COL9A3 MGLL CEP104 BRF2 BCAR1 OR10H3
DOK3 ASXL1 TRIM11 BFSP2 RAI2 KDM2B ELMO2 DBNL BLOC1S3 DUSP26 SCAPER FHL2 CCDC149 DHX37 SMYD5 DHX30 CKAP5 ADD2 NDUFA10 NKX2-6 HPSE2 GPR173 INSR RPL5 IGKV1D-8
KDM2A CAMKV ULK3 GNB1L INHBA AGFG1 EIF4A1P6 DOC2A DCTN2 ZC3H12D LRRC14 TSBP1 ARRB1 TRUB2 NAV3 MLX VSTM2B RASL10A SOX12 MACO1 BNIPL ARHGAP32 GRP KLF7 SMPDL3A
SIGIRR ADGRB2 KIF16B ABCA2 ANKZF1 MTNR1A LGALS8-AS1 SSBP2 DISP1 BRD3 SURF6 DYNC1I1 NEURL4 PCDHAC1 OSBP2 OR5M8 DNM1 TNS2 JMJD7-PLA2G4B SGSM3 RUNX1T1 C3orf36 SERP2 TNR KDM6B
BTBD6 ZNF81 MED27 KLHL14 ILF3 MED22 NSMCE3 TRIB1 MAP3K12 CXXC1 MED19 OSBPL10 POLR3E PRMT8 ATG16L1 DUS2 SGK1 CWC25 NEIL1 SLC7A9 CADM3 FBXW10B PPEF1 IAH1 RAB35
NOL4 TAFAZZIN HABP2 SELENOV RALGDS CCDC107 KCNQ5 ANKRD39 RANBP3 CERS4 DYRK1A AARS2 SERINC5 ANLN CCDC12 SELENOS TMEM44 UCK2 SDF4 ARRDC1 MRPS27 ZNF445 CPT1B RAB40C B3GAT3
FN3KRP OR8G1 PROKR2 SAA4 MON1A GJC1 LRRFIP2 SLC16A2 TBP CARNS1 GUCY2D COQ4 GPR21 PWP1 SLC26A4 SOWAHC ASB13 OR8I2 SLC35E4 FOXP1 ABCB9 LINC00265 GTF2F1 CYRIA DPH7
FBXO46 WASF1 PHF1 ETV5 OTOR TDRKH EML1 STK35 GPAT4 TTC4 TMEM115 THADA TAS2R30 RAD9A LINC01128 UVSSA P2RY11 MEF2C GGA2 CCT3 DEPDC5 ANO4 EXOSC5 BUD31 SLC19A4P
FAM219B SEMA7A CIC FRMPD4 EMD EIF4A1 GBGT1 ARRDC1-AS1 METRNL SUPT5H ARMCX6 SF3B2 TTF1 EXD2 PRPF40B CCSAP AIMP2 E4F1 SEC14L3 KLC1 CDHR3 ZNF428 NLGN2 ARPC3 BORCS6
CSNK1E KCNMB4 ACTL10 NAAA FOXI3 STAG3L2 WWC1 EIF4H UBE2QL1 BAIAP2 TIMM44 UBAP2L TOP3A LINC01098 PROM1 BRD8 PHACTR3 LHX2 GNAZ SWT1 CDC123 SPIRE2 SHISA2 PPIA RPL4
TIGAR LMO7 PODXL2 THAP3 SPSB3 ACIN1 ANAPC5 RPS6KA3 PRECSIT CSN1S1 MOK ARID3A PIK3CG ADAM22 USP7 PATL2 SSX2IP SAT2 FAM161B EPHB2 HMSD FOXG1 UBE2L3 FLJ45079 KIFC3
CCDC137 PNMA6A FAM151A OSTN FLJ30901 PCNT TXK SEC31A ZNF311 CABYR VCPKMT MRM1 DPYSL2 RNF25 FCRL1 RBFA ZNF514 DLG4 ECHDC3 LARP6

Low expression (350):
TMEM164, ZNF704, WHAMMP3, CENPU, MFSD1, JAG1, GJA1, MAP3K1, PARPBP, SLC4A4, NEXN, PCGF5, DENND1C, MRPL47, RCCD1, LRRN1, TPGS2, TMTC4, HMGN5, SIKE1, TP73, PLEKHG1, WNT5A, LOC100129455, LOC100272217,
MIS18BP1, NMI, BUB1B, FAM120C, LAPTM4B, MYOZ1, DSP, MMRN2, HAMP, VAV3, LINC00597, OLR1, CDK15, RLN2, DNAJC24, SLC7A11, KCNS3, LRRC70, TTC23, TAL1, CROCCP3, TMED5, POLR2M, MYL5, GM2A,
PLEKHH3, PEX19, ZNF367, PTAR1, CCDC18, PLPP2, TMEM182, CARD6, USP40, EXTL2, LMOD1, CEP83, MELK, MALL, ARHGEF28, CLGN, HPGD, AMPD3, SLC25A37, OR2T6, CKS1B, CDKN2A, OR2T12, VGLL3, CD58,
DDAH1, TSPAN15, TMEM170A, F13A1, CDCA3, PXDC1, BDH2, CLDND1, SCLT1, GGACT, LCAT, SLC17A8, CDC14C, GOLPH3L, LPIN1, TOX2, BMPR1B, RARRES1, CREB3L2, WEE2-AS1, PDIA5, RACGAP1, GALNT4, ITGA6, HSPA14,
SOX2-OT, PSRC1, PPP1R1C, SAMD9L, CAMKMT, UQCRB, BEND7, NPL, ITPR2, ISG15, CEP55, UNC93B1, TRIB2, GNA15, GPR146, AGFG2, LPAR6, DNAH14, VSTM4, NUP37, ITGB4, COL4A5, HEG1, PIPOX, TCF12,
JAK3, PGM3, DOCK1, RWDD1, ACOT13, RTKN, TPD52L1, TMEM123, CYP2J2, PPP1R3C, QKI, COL10A1, PLCD4, CIROZ, MRPL42, SLC6A1, DRAM1, PYGL, SPPL2A, ING3, TEAD1, CENPK, KLF12, HLA-G, OXTR,
LTBR, LCNL1, ANP32E, UHRF1, TRIP10, CLHC1, TRIM56, SOX2, PPP1R3B, SULT1B1, TCIRG1, UBE2CP4, STK17B, PPP1R3G, GPATCH2, TBC1D8B, IGFBP5, HSP90B1, PDLIM5, CENPC, PLAC9, NPTX2, TP53TG1, LRIG1, MEIS3P1,
HLA-DRA, YES1, FOXF2, ACER1, DCAF17, CHEK2P2, DNMBP, CEMIP, DHFR, MCFD2, ARHGAP42, METTL15, CFAP69, THBD, FLVCR2, CCDC152, SLC12A2, NAT1, ANXA1, TMEM217, ERBIN, FSTL1, S100A9, ZNF114, BTBD3,
ACAN, TACC1, SPOPL, CDCA8, ZIC4, PLD4, DUSP16, TMEM119, ZBTB20, MT1B, ZFP36L1, PABPC4L, BDKRB2, SERINC4, CNN3, POLE2, ZBTB1, CD68, ITGA9, PPL, SNX2, ACSL5, ANKRD6, GNLY, RNF144B,
TBL1Y, PLCG2, RBM27, SNX24, CYTOR, SNX13, CASC15, PIR, ATP5PF, KCTD9P6, TIMP3, CCDC89, IGFLR1, SEPSECS, CALD1, HSD17B14, NHLRC3, ARHGAP19, RNF43, RFTN2, OR8H3, PLEKHG3, IGFBP4, GALNT7, HLA-J,
LRRIQ1, UGGT2, IFI44L, CDC25B, DEXI, SHE, SLC39A8, SALL4, RBPMS2, LITAF, ADRA1D, IRF5, DNAJC22, ATP1A2, TSPAN12, APOL6, FKBP14, RAB13, CHCHD7, SH3RF1, BMP2K, SEPHS1, PPCDC, ADGRG1, ITPRID2,
PSMB8, CEP120, C3orf70, ADAM15, COL1A1, GGTA1P, CYP3A4, NOP58, SGCD, REEP3, DHRS3, EPHB3, TMEM100, TGFBI, CD55, GINS4, PATJ, ALDH7A1, CLTRN, PLP1, PAG1, GTF2F2, TCEANC2, URB1-DT, HMMR,
UPK2, F2RL2, ELMOD2, IRX5, MFSD2A, TRIM29, TNFRSF11B, RNLS, LINC00937, BCL2L12, C1DP3, RCN2, PRORSD1P, USF3, EML4, HNRNPU, MOB1B, ANAPC16, RLN1, MRPL50, SPECC1, STRIP2, LAMP5, CHEK2, RGS3,
ERBB4, VWA5A, ZNF394, GXYLT1, HSPA6, ACVRL1, GINM1, PLOD2, GYPA, LEPROT, ABCA7, LFNG, GPX8, HRH1, CMTM6, OXNAD1, PTF1A, TSPAN9, LILRA3, NPHP1, COX7B, ZFAND6, SMC5, COQ5, CALB2

Set: inner CP in posteroinferior (ventral) parietal cortex
